GO term: medium-chain fatty acid-CoA ligase activity
Species: Saccharomyces cerevisiae S288C
Database: Gene Ontology annotations
Description: Catalysis of the reaction: a medium-chain fatty acid + ATP + CoA = a medium-chain fatty acyl-CoA + AMP + diphosphate. A medium-chain fatty acid has an aliphatic tail containing 6 to 12 carbons.
Identifier: GO:0031956
Synonyms: medium-chain fatty-acid-CoA ligase activity; medium-chain-fatty-acid-CoA ligase activity
Parent terms: is a fatty acid-CoA ligase activity
Child terms with annotated genes: decanoate-CoA ligase activity (1)
Aspect: molecular function
Evidence codes: IBA biological aspect of ancestor; IDA direct assay; IEA electronic annotation

Genes annotated directly (3):
- FAA2 (medium-chain fatty acid-CoA ligase FAA2): enables, IDA PMID:8206942; IEA
- FAA1 (long-chain fatty acid-CoA ligase FAA1): enables, IDA PMID:8206942; IEA
- PCS60 (Pcs60p): enables, IBA
